GeneRIF Biological Term Annotations
Organism: Homo sapiens
Source: Harmonizome
Statements describing functions of genes distilled from biomedical publications

carbonate: FGF23, HBA1, NR1D2, OC90, OTOL1, SOD1
ybx1: EGFR, MIA, YBX1
  Y box binding protein 1.  (NCBI Entrez Gene Database, 4904)
phb1: FCER1G, PHB1, PHB2, SYK, TFAM
stearic: CRP, IL6, LCN1, PLAUR, SCD, SREBF1
stx8: CLDN16, STX8
  syntaxin 8. The gene is a member of the syntaxin family. The encoded protein is involved in protein trafficking from early to late endosomes via vesicle fusion and exocytosis. A related pseudogene has been identified on chromosome 12. Alternative splicing results in multiple transcript variants. [provided by RefSeq, May 2010] (NCBI Entrez Gene Database, 9482)
swirm: MYSM1, SMARCC1, TADA2A
moab: BRAF, CD40LG, COMT, MAOA, MAOB, VWF
te1te13: MDC1, TP53BP1
hinfp: HINFP, PCSK9
  histone H4 transcription factor. This gene encodes a transcription factor that interacts with methyl-CpG-binding protein-2 (MBD2), a component of the MeCP1 histone deacetylase (HDAC) complex, and plays a role in DNA methylation and transcription repression. Alternatively spliced transcript variants have been found for this gene.[provided by RefSeq, Aug 2011] (NCBI Entrez Gene Database, 25988)
wallerian: NMNAT1, PLEKHB1, SARM1
mir4835p: MAPK3, MECP2, MIR195, MIR34A, MIR483, SRF
ose: IGHV1-69, KRAS, MMP9, PIK3CA, STK11, TERT
nbia: ATP13A2, PANK2, PLA2G6, WDR45
sinsgle: CAT, PDCD1
pex9: CD44, MMP9
nr2f1: ERN1, HNF1A, HNF4A, MTTP, NR2F1
  nuclear receptor subfamily 2, group F, member 1. The protein encoded by this gene is a nuclear hormone receptor and transcriptional regulator. The encoded protein acts as a homodimer and binds to 5'-AGGTCA-3' repeats. Defects in this gene are a cause of Bosch-Boonstra optic atrophy syndrome (BBOAS). [provided by RefSeq, Apr 2014] (NCBI Entrez Gene Database, 7025)
ssao: AOC3, MAOA, MAOB, REN
progressiva: ACVR1, BMPR1A, NOG
msi2: MECOM, MSI2
  musashi RNA-binding protein 2. This gene encodes a protein containing two conserved tandem RNA recognition motifs. Similar proteins in other species function as RNA-binding proteins and play central roles in posttranscriptional gene regulation. Two transcript variants encoding distinct isoforms have been identified for this gene. [provided by RefSeq, Jul 2008] (NCBI Entrez Gene Database, 124540)
sodd: BAG4, MIR26A1, TNFRSF25
s214: AKT1, MAPT
infratentorial: AQP4, CNTNAP2, GFAP, LRIG3, RUNX1
horse: ADH4, B2M, ESR1, LACRT
pf00299804: EGFR, ERBB2
p631h: TLR1, TLR2, TLR6
mirna214: ADORA2A, MIR15A, MIR16-1, MIR214, PTEN, TFAM
granulovacuolar: CASP3, CSNK1E, STX8
monomac6: MAPK11, MAPK8, PRKACB, PRKCD
shwo: MIF, MIR126, SLC7A5
c11: ABCC11, ABCC4, MAPT
